Organism: Arabidopsis thaliana
Source: Plant Cistrome DAP-seq (O'Malley et al. 2016) (part 2 of 2)
Assay: DAP-seq on PCR-amplified, unmethylated leaf genomic DNA
Peaks: 13110
Target rule: peak summit from 1,000 bp upstream to 200 bp downstream of the gene start

Genes with a peak near their start, continued:
AFH14, AT1G10580, JLO, BRCA2(IV), MEE8, AT4G00305, AGL62, At17.1, WUS, AT1G80540, AT1G64618, AT5G55600, HTB11, HSF1, NUDT22, APO4, QQT1, AT1G36070, AT2G43260, CHI, AT4G40050, AT5G55680, AT4G26860, AT3G58480, MAA3,
AT3G15534, VIP4, PI-4KBETA2, SR45a, AT4G27340, AT1G69480, AT1G07070, GLY1, AT5G01445, ENODL15, ACA4, AT3G49210, AT3G13800, AT4G10950, AT1G29740, AT3G46340, BET10, AT4G13590, AT2G35040, AT5G57570, AT5G27470, AT5G65205, AT4G21770, RPT6A, AT5G07960,
RABA4a, AT2G43120, AT5G43960, CRK27, AT3G12880, AT5G42950, AT5G47920, KDTA, FRA1, HB26, DIN11, OS9, HSFB4, AT5G66567, AT3G16510, AT5G17165, MIR404, AT5G49690, STP11, PTAC6, PAB7, AT3G27200, AT4G29270, AT5G14011, PRA1.F4,
FMO GS-OX5, GLK2, AT5G04910, OLEO1, ROC3, AT1G04140, AT1G48750, AT3G01830, PFK2, AT5G04047, AT1G32470, BSK11, AT2G39280, AT3G58795, AT5G05480, AT1G62820, NRPB11, SPPL4, ERF-1, AT4G01023, LACS6, Y14, AT5G07650, AT3G18210, AT2G16790,
AT5G01120, AT1G51990, EMB140, WRKY32, AT2G14878, AT5G25440, KOR2, ATPUP13, AT5G11000, AT1G24610, AT2G36320, AT1G27150, AT4G25030, AT5G60820, AT3G25573, NDL1, AT3G53820, AT1G49870, AT3G13225, AT5G05710, HBP5, AT2G44630, AT1G53760, EDA4, AT1G32530,
AT3G08880, AT1G06620, AT5G51560, AT2G32630, AT3G26380, RLP45, AT1G68710, AT4G00585, AT4G38670, AT3G49200, AT4G24310, CKB1, AT1G69000, AT4G23103, LOH1, AT2G48030, AT3G56780, NRPD2B, NPGR1, ACX2, AT4G19380, PIPK11, AT1G58150, AT5G45210, AT4G14000,
AT1G27880, AT2G41120, AT2G25310, AT3G29300, ATL63, AT3G51010, AT1G33709, AT5G38670, AT4G29548, AT5G55100, AT5G36280, AT3G59068, CAP1, AT5G06180, AT5G03030, AT3G14700, ECHIA, AT5G50460, RAD23C, AT4G33560, ET2, AT1G78265, GlcNAc1pUT1, PAP26, WRKY27,
AT1G06960, EMB2795, SKIP, AT5G58110, AGP15, AT5G01881, AT4G10750, AT5G14440, HDR, AT5G65990, AT2G47844, AT1G79660, DHAR3, AT1G25300, AT3G53430, TBL45, AT1G12630, FEZ, NUDX27, RBL7, ELF4, AT3G52790, AT3G60980, AT3G09480, SCL5,
AT2G45315, CLF, AT2G36220, AT2G19180, PHT1;3, AT3G52765, AT5G56520, AT3G49645, AT3G08820, IQD20, AT1G02060, AT1G75810, AT4G29570, AT5G49850, PIP5K3, AT2G43137, OTP85, LCBK2, PRP39, AT5G08230, AT5G24570, AT1G44960, DGK7, VSR7, PAD1,
SYP41, AT3G06570, MCM9, PFD3, GAUT3, AT5G07340, AT4G11040, AT3G04650, FDM3, ABR1, AT3G56350, PCME, AT3G58676, AT5G46380, AT3G44428, AT3G45230, AT3G06390, AT2G46930, PCK2, AT4G39986, AT2G41178, AT1G32650, AT4G00005, AT3G60780, CalS7,
AT5G22070, AT4G35335, AT3G21690, AT1G47271, AT1G80470, AT1G68580, PSAH-1, AT2G43110, AT2G01790, AT5G55560, AT1G10330, AT1G11630, AT3G58130, ACR11, SHW1, AT1G28600, AT2G44940, AT4G30100, AT1G01940, AT3G01360, AT2G23540, TOM3, AT4G16040, AT2G45620, AT1G31870,
AT3G23460, RAP2.9, AT2G27480, UBP7, AT1G05930, AT5G04000, emb1473, AT5G05420, AT5G52380, AT3G54363, CDF1, ROF1, AT3G19500, AT2G02970, ICK1, AT5G04885, ATS2, AT4G38120, ROPGEF11, AT4G26670, GRX4, AT1G76840, EXO70G2, AT5G26890, NOL,
AT1G13030, AT1G72020, AT4G36190, AT2G45780, AT2G17033, HDH, ABAP1, AT5G45880, PK1, AT2G31345, AT1G29680, DHDPS1, ZCF61, AT5G49700, AT5G62865, AT5G48590, AT1G69900, AT5G64450, AKN2, AT5G59060, AT-IE, AT5G16420, AT5G45740, AT3G24508, AT3G56770,
AT2G43780, AT1G55930, GIK, AT1G73480, OFP12, ATXR2, AT1G76510, TOM1, AT1G72390, AT3G60200, AT5G58150, TBL37, DRNL, RPT4A, AT4G37110, AT4G26410, SPR1, LIP2, AT3G21380, AT2G38330, AT1G71140, AT3G24710, AT2G10608, AT1G48980, AT4G26460,
DPE2, PUB9, MSH1, AT1G65240, AT1G75000, RAD54, PMSR4, AT3G22436, AT5G17570, CPK17, ABCB12, AT3G46070, AT1G64140, NIP3;1, AT5G18200, PLIM2c, AT2G01920, AT1G79915, AT1G11125, MEE32, LCV1, AT4G36680, CRK39, HIT1, TAR1,
MPL1, KUP3, PERK15, NRPB7, E12A11, GCN2, AT2G37660, AUG7, EMP1, AT3G14075, CYSB, ROPGEF4, UGT85A7, HDG4, STT3A, CRY3, AT5G06210, AT5G41950, AT4G34840, PEX11E, AT3G29000, AT5G03944, FAS2, AT4G03950, AT2G04540,
AT3G01340, MBD11, AT1G57720, AT3G44830, AT5G06120, SCAMP5, AT2G43370, AT2G17710, AT4G01310, AT1G52390, AT1G65280, AT5G52090, PUP14, AT4G28430, WRKY22, AT5G63690, RGXT1, AT5G04970, AT4G26870, CAT5, AT1G78450, AT3G09585, AHG2, AT3G03773, AT1G30800,
AT1G34020, AT1G61770, AT5G20790, Fes1C, AT2G41550, CBL3, AT3G62620, AT4G33930, AT4G34290, MEF8, AT1G12020, ERF3, TPP2, AT3G59630, PLS, AT1G63850, AT5G11550, AT5G54870, PP2-B1, AT2G36430, XIF, AT5G60964, AT2G18410, AT4G05040, AT1G20910,
HEB1, AT1G64130, AT1G45165, AT1G14225, AT4G09580, CPSF30, AT2G44930, AT3G03460, LPA3, AT1G12130, AT2G43235, FH3, AT1G60000, AT5G06580, AT1G04420, RR14, AT5G02090, AT3G09730, AT1G59910, NTRB, AT4G37660, TPS11, AT1G13610, AT5G04160, AT4G38140,
GRF6, AT2G20330, AT5G10130, MEE15, TON1B, AT4G21140, AT1G27400, CHR1, AT5G13620, GAD2, EXO70C1, AT1G56612, MAP1B, MEE51, AT1G16630, AT3G20460, AT1G03150, AT3G25210, EXO70B2, AT5G65400, AT1G70080, LEW3, AT3G56470, AT5G19900, AT1G26290,
LKP2, AT5G51110, AT2G36770, AT2G42780, SGR9, AT2G14247, LpxD1, AT2G33690, MTA, CIPK26, PP2-B11, AT1G03540, AT2G39670, AT5G40860, AT5G01175, AT1G74929, AT2G47360, MRL7-L, AT5G24790, AT2G43420, GATA17, AT3G58020, AT2G39300, AT4G30320, SYN1,
AT2G37680, AT1G71865, DGD1, AT5G62150, AT4G15953, AT3G51190, GSL1, AT2G32600, AT3G56920, AT2G42550, GSTF10, AT1G51550, AT1G30845, AT1G79210, SAR1, VP2, AT4G01040, AAE17, SK2, AT3G49100, AT5G27340, LST8-1, AT5G50780, AT5G56325, SGT1A,
AT3G25550, AT5G64170, AT3G13228, ZPR4, AT5G18525, AT4G36530, NRPB8B, MNS3, GGPS6, AT1G25682, NUP1, AT1G50920, AT1G45110, AT3G49080, AT3G20820, GAD5, AT2G38350, ACA11, ERF11, CLT1, PSAO, AT2G30560, AT3G60770, AT3G26630, U6-26,
AT4G02725, SRC2, AT1G56060, AT1G36060, ABCB29, AT5G18790, AT5G28295, AT3G17152, OVA6, AT3G11460, AVA-P4, AT1G64190, AT5G44300, CAF2, AT3G06962, AT2G16020, AT5G32440, AT4G13780, AT4G05090, XT1, BGLU46, AT4G02040, MGT4, NAR1, AT1G47660,
AT3G51560, TCH3, AT3G07870, AT1G04445, TRX z, AT2G10950, ATKDSA2, ASB1, AT3G16300, AT1G56085, AT5G67020, AT4G38090, AT1G73110, AT1G03020, ELC, CHR40, ACO2, AT2G24320, LBD2, AT3G51200, MIR777, AT5G05240, AT1G73885, AT1G07476, AT1G54670,
AT2G11005, AT1G72790, AT1G06200, AT4G39230, MAP70-2, AT1G15150, ISPF, AT1G70640, AT1G78230, EDA9, AT5G45910, PREP2, AT1G19970, NET3A, SQE3, INT3, WRKY58, PP2-A15, AT3G01085, AT1G14470, AT2G21290, AT2G36480, AT4G19970, CXIP4, RPS10,
HDT4, AT1G69470, AT4G25410, AT1G04590, AT1G11540, AT2G30000, AT4G10330, AT5G19930, AT1G62970, AT4G15475, NAC070, AT1G64500, AT3G15200, AT2G16019, AT1G70750, MEE4, J20, AT5G62330, GAMMA-H2AX, AT5G37050, AT1G08270, AT1G12800, AOX1A, AT3G15830, AT3G21140,
ANT1, AT1G31460, ARIA, IMD1, PRMT6, AT3G30222, PDLP6, AT4G35510, AT3G07530, AT1G47530, AT1G06475, STRS1, AT3G24580, AT1G03687, AT5G45510, AT3G02930, AT5G42570, HA2, ATHSRP54A, PEX13, AT5G27970, AT3G06770, AT5G27990, AT2G43540, bZIP16,
AT1G16870, AT3G01060, AT1G08750, AT3G15010, CKA2, AT5G08500, AT1G03810, PAB6, AT1G06030, AT1G02360, AT4G30630, AT4G29310, AT1G06720, CAT7, RPB5E, LCR4, NRPB2, AT1G16445, AT1G19980, SYNC3, AT4G36550, AT59, UGT71B6, RPS28, AT4G14230,
SWI3C, AT2G41760, AT2G43560, AT4G27980, MAPKKK18, AT2G41910, AT5G66090, AT2G33845, AT4G11450, AT4G22350, AT4G01593, AT2G30220, AT3G27416, AT4G15030, AT1G70990, AT1G02965, AT1G72160, AMT1;5, pde191, GIP1, AT5G22870, AT3G01860, BSK10, AT3G27330, CDKC2,
AT5G52370, ABCC7, AT3G54510, AT3G18362, VDAC4, EMB1687, AT5G25990, ER-ANT1, AT5G45950, AT1G45100, bHLH39, AT1G68238, AGC1.7, HS1, AT4G29735, AT5G18630, AT5G38197, AT3G11880, AT3G29180, AT1G48870, AKR4C11, AT3G52260, AT1G71180, AT1G72530, AT3G54940,
AT5G22430, AT3G61420, emb2458, NRAMP6, EXO70F1, NAC086, TIM17-1, AT2G20060, AT1G72030, AT5G58210, AT5G41760, AT1G72740, AT5G27400, MBD12, AT3G53600, ATU2AF35A, GONST2, AIG2, INDH, AT3G57700, ENODL14, AT1G23590, AT1G12530, AT5G38370, LSM1B,
AT1G42430, AT5G22270, AT1G04290, AT5G10700, TRN1, AT4G15000, AT1G06070, VPS60.2, AT5G40960, AT5G28615, ROPGEF1, BBX21, NRPC1, SCC3, AT5G21960, GXM2, AT2G47280, AT4G19500, AT5G25330, AT4G38780, AT5G18800, AT3G60410, AT1G18420, AT5G67220, IPP2,
SECE1, AT1G80140, AT4G39720, MUR3, PREP1, CCC1, PRORP2, AT-P4H-1, NF-YC13, AT3G28956, AT5G14450, AT1G19650, SKIP4, AT3G12345, ILP1, AT3G48820, MYB1, AT3G47940, OEP6, AT1G63810, AT1G80750, AT5G47930, AT1G07128, AT4G10500, DAR4,
AT4G06599, AT2G16270, emb2731, CEJ1, AT1G51650, AT2G43760, AT1G17130, AT3G10060, EMB1793, AT3G32905, CHX20, MRPL11, AT1G15140, PAP85, AT5G39020, AT3G19950, AT2G20360, AT5G13920, AT1G05380, AT4G24380, GATL2, SPL12, TIF3H1, AT3G07115, AT2G14095,
AT1G30880, SK21, AT1G77280, AT1G35430, AT4G17010, PGSIP6, CHR42, AT5G41770, AT4G19920, PLA-I{beta]2, AT3G05540, ERDL6, BIO2, AT1G80831, AT1G66345, NF-YA6, AT4G36180, ATH9, AT1G44224, UPS2, AT1G34160, EDA8, AT1G14960, AT1G46840, BNS,
CHR24, COAD, AT4G10695, AT1G33840, AT3G24040, TBL32, DJ1A, AT1G78400, AT5G07135, AT5G51770, AT3G03230, AT5G52960, AT3G03456, AT3G08530, AT1G59960, AT3G03290, HTB2, AT5G64710, AT2G36260, XTH12, AT2G18876, AT3G60897, AT1G54680, STY46, NAC089,
YLMG2, AT1G78030, RLK902, DER2.1, SIP4, AT2G18980, XXT4, AT3G22410, HB-8, AT1G73570, AT1G19210, AT2G31410, ARP6, AT3G54470, AT4G31150, NDA1, AT5G58490, AT2G41920, AT1G68770, GTE8, AT1G53640, AT3G09030, AT5G46020, AT1G49500, AT1G15165,
SHH2, AT4G09649, AT-HSFA5, AT1G56540, EDA12, AT2G28460, AT4G19400, ATK1, AT5G16235, RDM1, AT2G34360, UMAMIT43-psi, AT4G26600, MAPKKK15, UPP, AT1G55625, AT3G05900, AT3G27400, RLM3, AT5G49840, AT2G20450, 2-Cys Prx B, ATE2, DDB2, DRM2,
LSU1, AT1G63240, AT2G31920, MBD8, AT1G77370, AT5G63085, AT3G48237, AT1G77730, HAI2, ORP1A, AT5G56369, FUS9, AT1G33350, AT1G32660, AT2G25130, AT2G45161, AT2G25570, AT5G65495, FACE2, AT3G46800, UGT71B8, AT5G55580, AT5G22120, NHX5, AT5G04420,
AT4G05170, TOC159, AT3G24330, NCED4, AT5G15070, AT2G20930, AT2G37530, AT1G16650, GH3.1, AT2G44195, AT4G28990, IM, BHLH92, J11, ELF7, SCO1, ELM1, ATCHX5, AT3G06890, AT1G50603, SOS5, AT1G04778, AT3G48760, MAP1D, PHB3,
THM1, SULTR1;3, PHB4, AT5G53800, AT2G40700, HPL1, AT1G50910, AT5G66564, NAC004, NAC077, TT5, AT5G14720, WRKY45, AT3G25790, AT3G02790, AT1G54120, AT4G17245, AT4G28020, AT4G00893, AT5G23920, AT3G18950, IDH-IV, AT4G24204, AT1G05205, AT5MAT,
AT1G51370, VPS35C, AT1G20691, AT5G40490, AT1G73340, PRA1.B3, AT2G04230, AT1G62490, AT1G51080, AT1G15540, GLCAK, AT4G40065, AT5G01170, CCR1, RIN1, PEP, AT5G63830, AT2G35900, SCI1, ILL5, SBP3, RHB1A, SDHAF2, SS3, MGP3,
AT2G22530, FH4, AT2G20784, AT1G52220, AT2G37690, AT3G26720, AT1G13910, AT5G40847, AT2G06960, SPDS2, SLOMO, AT3G59450, B73, AT2G36240, AT3G52610, AT3G54750, PHB7, BIM2, AT2G30300, ZFP5, XID, AT2G41780, AT3G28370, AT2G24395, AT5G06755,
APEM9, AT5G25754, AT1G02370, DGS1, PIN1AT, AT2G48080, NIR1, AT2G01610, CKX3, MIR848, AT3G52860, FZR3, AT3G56130, CYP77B1, SQS1, AT3G01740, AT3G17460, MRL1, AT2G44198, AGD6, AT5G50880, AT5G27390, ENODL2, AT5G37667, RUS1,
AT5G10060, AT2G21130, DGL1, TRM10, RBP47A, AT5G19680, PWP2, AT2G33847, RBX1, IMS1, AT4G22470, AT1G77122, AT3G62950, XIC, AT5G18740, SCL30A, AT5G64500, AT3G54460, emb1967, AT1G20410, AGL30, KCR2, AT3G55780, UBC25, AT3G55070,
AT5G40500, AT5G19940, AT1G80170, AT2G40660, AT1G16220, AT3G03610, Tic20-I, MLO13, AT3G13280, TAT3, AT2G35050, AT1G15590, AT4G39240, AT1G17350, AT1G26930, AT2G03667, AT4G15820, AT4G15640, AT3G61540, AT3G16710, AT3G15260, TT12, AT5G51920, ARL1, AT1G36745,
MTR4, SOX, AT2G42910, AT1G18415, AT5G20370, IMPL1, AT3G08750, AT2G34580, AT5G10740, GLIP4, AT3G10530, AT1G06840, AT4G01575, AT2G38710, AMK2, AT3G47530, FRI, AT1G62181, AT2G44255, CLV1, AT5G24500, AT3G60180, PAB1, AT2G47850, AT1G20065,
AT1G79020, EXPB4, AT4G11870, AT5G34869, AT1G53010, RRP41, BSK9, ALS3, AT2G35460, MOT2, AT2G17650, NHD2, AT1G66900, AT5G01710, HDG12, AT3G48460, AT5G57950, AT2G47690, AT2G39000, AT2G24945, AT1G60380, AK-HSDH II, AT4G31000, AT5G51220, OGG1,
TMM, ADNT1, AT1G49650, NMD3, RID3, IRX14-L, AT4G39235, AT4G27530, AT5G51440, AT3G13335, BLOS1, AT1G21070, RUL1, AT2G41670, AT4G23540, AT3G53370, AT5G07890, AT3G27540, AT4G03620, AT2G41082, RBL3, AT3G24570, EXO70D2, AT2G44420, AT1G12500,
AT1G17850, AT3G53930, LPLAT2, APTX, AT1G24580, OLEO4, AT3G58760, RLK, MORF1, DEG9, CYP709B2, AT1G53780, AT3G47341, RPT2b, LINC2, AT3G01329, AT5G55508, AT1G24350, AT2G29810, AT5G13340, AT3G09720, AT2G44200, NSL1, LYK4, SLP2,
AT2G23348, UMAMIT9, GRP19, STH, ACD11, AT1G03280, AT2G06667, MAD2, AT5G08660, AT5G03560, AT2G33760, AT1G13350, GEM, AT3G03010, AT5G09560, AT4G31075, PUB13, AT1G79220, AT1G44780, AT2G11522, ACYB-2, FtsHi1, AT1G35461, AT2G38480, AT1G53080,
SNF7.2, AT1G34630, AT2G01422, AT5G55460, AT5G59140, ABCB2, AT2G41473, SOB3, AT3G05746, AT1G27135, AL3, TCTP, AT3G10030, AT2G37980, AT5G01950, AT3G01920, KT5, TES, AT2G41640, AT5G48530, AT5G51540, LUL2, SUVR4, AT3G56120, DELTA-OAT,
AT3G15110, TIP5;1, AT5G16285, MOS6, VIK, CB5-A, QUA1, AT4G05265, RPS6, AT5G18360, AT3G55690, OTC, AT3G27180, PMSR1, STP6, ATMIN7, AT3G49190, AT5G35890, EMB2369, RECQ4A, MTK, AT2G07363, AT1G62410, AT1G12470, NIA2,
AT5G61630, FLS6, AT1G29250, AT5G27980, MYB25, AT1G17520, AT1G51840, MAK10, AT5G27510, AT3G07215, AT4G35730, AT2G26135, PYL13, NOXY38, AT3G63480, LTP, AT5G17660, AT4G28405, CKA1, AT2G31580, TUF, AT1G72900, SK5, ABF3, AT2G31100,
AT1G10390, AT3G46570, AT2G48075, AT2G26840, AT4G28915, AT5G67430, CYCA3;2, AT5G54100, TIL1, NRAMP1, AT3G45770, AT4G36580, c-NAD-MDH1, AT4G12060, TRS120, AT4G22400, AT1G10320, AT5G38400, FUS6, AT1G78915, AT1G15260, AT3G04160, AT3G61810, DEAR2, AT1G68200,
AT1G80960, ACD2, AT4G28690, AT2G16200, GA3OX4, AT1G21500, PDAT, AT5G65615, BXL1, AT2G18200, CLPS5, AT3G15440, ORC6, AT3G02530, RLP34, AT4G15940, AT5G42110, AT1G77480, DEL1, AT3G56200, CMT2, AT1G53250, ATSMC2, AT5G09390, IQD27,
AT1G80230, AT2G47410, AT1G19000, AT5G55060, AT1G72340, AT3G45420, RBL1, AT1G20100, AT2G47830, AT1G29951, VIT1, AT3G56830, AT1G48650, AT2G35450, AT3G19630, GGPS4, AT3G13030, AT3G18720, GTF2H2, ATOEP16-4, AT1G51430, AT3G25580, PLMT, CSDP1, AT4G38092,
AT5G20580, AT5G09540, SIGC, AT1G31835, AT1G36980, AT1G49405, AT1G46696, ABI5, PAP22, AT5G58510, TCL1, AT5G25450, ALN, DEG14, AT5G59970, AT2G34100, AR401, MYB11, NIC2, AT3G23750, WTF9, ARLA1C, AT4G12240, KEA2, PDV1,
AT5G62065, MYB64, AT4G28230, AT5G60260, AT4G24840, UVH3, HP6, THE1, DGR2, PS2, AT5G67090, AT5G13830, AT1G06210, FZL, AT3G48490, AT2G37585, AT1G20290, ZIP6, MPK17, AT5G63000, PTP1, AT1G07820, AT2G21690, AT4G19010, EMB3143,
PSBQA, WRKY62, AT1G32920, AT5G36960, GRF8, ARPC3, CFIM-25, ABCG12, AT3G24200, AT1G02813, AT1G15240, ZAT7, ENODL18, AT1G15385, AT3G11950, AT5G63952, AT1G77550, AT5G65570, AT3G17410, NRT1.1, PSBP-2, SC35, TGA1, NF-YC11, AT5G66562,
NAC015, HDA7, AT5G47860, AT1G75360, AT4G15650, CRR4, AT2G37870, MVD1, AT4G14819, ZF3, WRKY60, AT5G24690, NUDT2, PDC3, AGO5, AT5G31412, AT1G18440, NRPB1, AT3G52520, AT1G03740, MIF3, AT5G61490, SPPL5, AT2G23672, AT-HF,
AT1G70350, AT2G35430, SMT3, AT1G48580, AT4G38225, AT1G17640, AT1G30795, HD1, IQD5, EDA6, NTMC2T5.1, AT5G55670, AT1G58420, AT4G08580, AT1G55152, UBQ4, AT4G17453, CRK25, ARF6, AT3G06210, AT1G52750, AT3G25716, AT5G05370, PDF1.5, AT2G04790,
AT5G11620, ADS1, AT1G77420, AT3G61800, AT3G11960, AT3G61790, Cpn60beta2, BBX16, AT1G65230, AT2G45590, AT2G37320, AT1G15170, emb1688, RBP45B, RABA1g, AT4G28025, AT3G10526, AT5G66860, FEY, AT3G07522, AT5G58610, PSB29, PUM1, SK20, AAP8,
AT1G11060, PSAE-2, CNX1, TIC55-II, AT5G09976, AT2G30310, AT1G73320, ASN1, AT3G01520, GAMT2, PME1, AT3G52470, AMT1;4, LSF1, AT4G12360, AT4G31830, AT5G65120, AT2G46915, AT4G15885, MAN1, AT3G10130, AT1G50660, AT1G49980, AT1G05780, AT5G53440,
AT5G06043, PERK14, LBD22, AT1G04810, AT4G33355, GUN5, AT3G13430, AT3G24542, AT1G31772, AT3G14740, SDN1, AT3G22230, MIR419, AT2G26500, AT3G24190, AT3G63050, AT2G46494, AT4G09690, UBC28, AT5G24593, AT4G02160, GH9B10, ATPD, AT3G29305, NTT,
AT5G10920, GAPCP-2, ARK2, AT2G01720, AT1G74780, MEF19, AT4G36032, TCP9, AT3G58610, AT4G17760, AT3G11640, AT1G51380, AT5G66830, AT1G28570, AT2G46490, AT1G29760, AT3G58440, MKS1, PSAD-1, AT1G28540, AT3G03350, AT3G45110, AT1G80780, AT2G24560, AT1G10310,
AT3G51890, C4H, AT1G30870, AT4G17080, AT3G56050, AT2G34970, ERS2, RARE1, PGIP1, AT5G21020, AT4G24231, AT5G66470, POR, AT1G08530, XDH2, AT2G41380, AT4G38790, AT3G27250, AT5G26262, AT5G67290, TRM25, AT2G21700, AT2G47020, AT5G11970, AT1G51090,
AT1G48570, AT4G03480, AT3G57220, SEC5B, EXP3, GH9B18, AT4G32700, AT1G02740, AT3G02190, AT5G08200, AT3G16990, AT4G39870, AT1G78995, MIR447a, AT4G17540, THH1, BZIP25, FDM1, AT3G62500, AT3G56840, AT1G27000, AT4G17085, AT2G06000, AT5G19960, HIT3,
DCAF1, AT4G27585, APC1, AT5G61520, AT3G06040, AT1G56180, NACA3, AT5G26830, ESE1, AT3G52390, ABCG8, AT5G62930, AT3G09750, EYE, VND1, sks5, AT1G30890, AT1G04390, NHX6, ATMAP4K ALPHA1, AT3G21371, AT1G47900, PIRL2, AT3G03270, AT1G73050,
AT2G39640, PHOS32, emb2737, AT4G28310, sks16, AT2G45406, AT1G73875, AT4G07950, AT5G21970, CCT1, AT4G21240, AT3G45490, AT4G00905, APC7, AT5G64670, AT1G68950, AT2G18930, CPD, AT2G04390, AT3G58140, AT2G41225, AT5G15500, FHA2, AT4G01328, ESP3,
MC8, AT5G43245, AT5G16375, RFNR1, mtLPD1, NDL3, AT5G02450, AT2G35850, AT4G01400, AT2G37000, BGAL14, AT3G41979, AT4G09810, AT4G23930, AT3G21805, AT4G08210, AT3G54360, IAA7, MIR166c, PQL3, XIA, AT3G50880, AT2G41770, SUC1, AT1G56080,
TLP11, AT1G02750, AT5G01070, AT2G42650, MYB119, MIR845a, AT2G39530, AT1G06925, AT5G41265, AT3G07250, AT5G60700, AT1G76330, RSW10, CLUB, AT4G14145, HEN2, AT1G11660, GEA6, NIG, AT1G73750, RBL14, AT2G01220, BEN1, AT3G52710, AT4G13820,
AT4G36808, AT5G67170, AT5G66558, AT2G22270, AT3G06470, KCS11, AT1G31410, LSP1, AT4G18460, AT4G19220, AT2G47340, AT3G51110, AT3G45940, RAP, AT1G15530, Lhca6, AT3G03150, AT4G11655, AT1G15900, DEG15, AT5G10650, SDH2-2, AT2G22482, AT4G29415, AT2G35658,
AT2G34510, AT5G01712, AT4G18205, AT5G27330, AT3G58660, AT4G40070, UBQ5, AT3G19508, AT5G53110, AT1G42480, CYP71B21, SPPL3, AT4G28180, AT3G47650, AT2G44290, SKS2, COS1, TERT, PGSIP8, AAE18, NHL25, AT4G29250, AT4G29410, TOC64-III, GCL1,
AT5G17070, AT5G24450, CIL, AT3G56810, AT1G48550, AT5G14860, AT1G04945, AT1G23710, AGT2, ZCF125, AT3G09430, AT1G77940, AT2G02410, AT5G35375, AT1G12170, AT2G47960, AT2G48090, AGO2, AT2G03110, AT4G13010, AT5G02220, AT1G30130, AT4G10730, HA5, TT8,
AT2G03180, HWI1, AT3G11250, GPAT6, GCH, AT5G28237, AT5G55505, AT4G17483, AT4G09630, TRX-M4, ATERDJ3A, AT3G28810, AT2G23370, AT2G16230, AT3G51990, AT1G55770, AT1G27090, AT1G76920, SUS2, AT2G40020, HLS1, AT1G14430, CIPK9, AT5G14790, GIF3,
AT1G27050, CSLD1, ALG3, MAP2A, AT1G80720, CDS1, AT3G20390, AT2G47250, RDH2, MEE12, TIC21, AT2G24060, EMB3142, AT1G11220, TRXF1, AT5G61180, AT3G52105, AT1G67470, AT3G15115, AT5G07152, AT4G31250, AT2G24410, AT1G51570, AGO3, AT5G19840,
WRKY35, PSAD-2, ASG2, AT4G13710, CLPP6, TET13, AT1G62780, AIP2, ALF4, AT4G08455, IMD2, AT5G19370, HDG3, AT1G51320, TMN7, EMB3126, NFU2, AT4G31520, GDU4, AT3G21400, AT1G29030, AT1G06002, NAP7, TLP2, AT2G42080,
AT5G13200, WIN1, AT5G64640, ZFHD1, AT4G34265, AT3G26700, AT5G42092, RS2Z32, AT5G22620, AT2G37555, AT2G47870, AT1G55000, AT5G28660, AT1G29357, AT5G16520, HOS15, PAP9, AT1G02190, DEG6, AT1G20310, AT1G10770, AT1G36942, MEE39, AT4G38030, NERD,
SFC, AT1G62790, AT3G07620, AT4G19940, SKIP3, RAD51C, PAL1, PVA12, AT3G62530, AT5G22340, AT1G73430, AT1G65070, AT4G30330, AT3G11591, ARI8, AT1G69587, AT1G22890, AT5G63900, AT3G06640, AT5G19300, RAPTOR1, AT3G17350, AT1G23280, FNR2, NHL8,
AGP18, AT1G75890, AT4G09850, AT4G28290, AT3G43583, AT5G59770, AT3G17720, AT3G24860, PSAE-1, AT4G20095, CIPK18, AT3G13223, MEE50, AT1G23300, HAP6, PME38, LUL3, AT3G45880, AT5G46430, AT2G23820, SP1L4, APK2A, AT1G19025, AT5G14050, AT4G32510,
AT4G39672, AT3G28950, AT3G55080, AT5G49435, PLDBETA1, CRCK2, AT3G54366, UBP21, AT1G14190, AT1G05925, AT4G13130, AT5G65440, AT3G54250, AT1G80865, AT5G57370, AT5G44450, AT5G24490, AT4G13550, AT3G48240, AT1G50630, AT5G49555, MUTE, AT1G59550, FIP1, FBS4,
AT5G10625, AT5G05330, AT1G19140, AT5G50410, AT3G42148, AT2G34585, AT4G30845, PRA1.F1, AT4G04790, PTR1, AT5G11310, AT2G21960, AT1G02160, AT2G05632, AT4G13720, CCD7, PUM10, AT1G64120, POP1, AT1G02210, AT3G06545, AT2G03660, AT1G80555, AT1G01453, LLG1,
PRA1.H, RH36, LARP6c, HKL1, ELF5A-1, AT3G21290, CYP38, MIR864, AT3G05545, CBSX4, AT4G38781, COR15A, AT5G16860, AT2G41160, GRIK2, AT5G57510, AT2G47115, SDG38, AT2G25760, IGMT2, AT3G51450, CLC-E, AT5G37840, AT2G15440, AT5G17670,
AT4G16215, AT1G12510, AT3G15160, AT2G23118, AT1G35880, AT2G06562, RPL3P, AT1G11740, AT3G61560, AT3G61260, AT1G78730, ICME-LIKE2, APPR6, AT4G15810, TOM2B, CYP76C1, AT2G01554, AT3G48800, AT1G33290, AT1G11710, MC1, DECOY, RAD23A, AT1G61850, AT3G22980,
VMA10, PRR7, AT5G40645, SRS2, AT3G12390, ATSTE14B, BRCC36A, AT3G19400, AT5G46390, AT4G20690, ACBP5, BIOF, CINV1, AT5G58030, AT4G31060, AT3G04840, PA200, AT3G28200, AT1G23037, MAP65-5, STE1, SIB1, ADR1-L2, FRS2, AT5G08055,
IBS1, AT5G43400, AT5G21378, AT5G06330, SPHK1, TRO, AT5G25070, U2AF35B, AT4G13030, AT3G59880, AT1G21610, AT1G27470, TLP7, PGM, SBI1, AT4G40040, AT2G44660, AT1G13390, AT1G51172, PK3, AT2G44730, GTA2, AT4G02655, AT5G42320, AT5G59940,
HAP2, AT1G78910, AT1G02890, BPS2, AT5G59850, WRKY24, AT2G46250, AT2G36200, AT1G70209, NTM1, AT3G15250, NHL3, CIB1, AT5G16340, AT5G26110, cPT4, AT3G62240, NF-YC1, AT1G68500

Regulon: AT2G33710 binding targets
Family: AP2EREBP
Product: Integrase-type DNA-binding superfamily protein
GEO sample: GSM1925040
